muscular dystrophy-dystroglycanopathy type C12
Xenopus tropicalis, Alliance of Genome Resources disease annotations

A muscular dystrophy-dystroglycanopathy characterized by limb-girdle congenital muscular dystrophy and cognitive impairment that has material basis in homozygous or compound heterozygous mutation in the POMK gene on chromosome 8p11.21.

Identifier: DOID:0112381
Synonyms: LGMD due to POMK deficiency; Limb-girdle muscular dystrophy due to POMK deficiency; MDDGC12; MUSCULAR DYSTROPHY-DYSTROGLYCANOPATHY (LIMB-GIRDLE), TYPE C, 12; MUSCULAR DYSTROPHY-DYSTROGLYCANOPATHY, LIMB-GIRDLE, POMK-RELATED
Parent terms: is a autosomal recessive limb-girdle muscular dystrophy; is a muscular dystrophy-dystroglycanopathy
Evidence codes: IEA electronic annotation

Associated genes (1):
- pomk (protein-O-mannose kinase): implicated via orthology, IEA based on POMK (Hsa)
